Organism: Homo sapiens
Source: CellMarker 2.0
Tissue: Undefined
Condition: Melanoma

Marker genes (3):
- FCGR3A (Fc gamma receptor IIIa): reported as CD16; experiment (PMID 2196350)
- NCAM1 (neural cell adhesion molecule 1): experiment (PMID 33033253)
- NCR1 (natural cytotoxicity triggering receptor 1): experiment (PMID 33033253)

Cell type: Natural killer cell, Undefined, Melanoma
Cell Ontology: CL:0000623
Papers: Natural killer cells in cutaneous malignant melanoma. The Journal of pathology 1990 (PMID 2196350) | A gene expression signature of TREM2 hi macrophages and γδ T cells predicts immunotherapy response. Nature communications 2020 (PMID 33033253)
